Phenotype: increased primary motor cortex size
Species: Mus musculus
Database: Mouse Genome Informatics, Mammalian Phenotype annotations of single-gene genotypes
Description: greater size of the part of the cerebral cortex that receives projections from the motor thalamus and which projects to motor neurons in the brainstem and spinal cord
Identifier: MP:0012449
Synonyms: enlarged motor cortex
Parent terms: is a abnormal primary motor cortex morphology

Genes whose perturbation gives this phenotype (2):
- Magee2 (MAGE family member E2): Magee2<em1(IMPC)Wtsi>/Y PMID:34464968
- Kptn (kaptin): Kptn<tm1a(EUCOMM)Wtsi>/Kptn<tm1a(EUCOMM)Wtsi> PMID:37437211
